# GO0046426 negative regulation of jak stat cascade

Organism: Rattus norvegicus
Source: miEAA, miRWalk GO mature

microRNAs (6):
rno-miR-124-3p, rno-miR-30c-5p, rno-miR-383-5p, rno-miR-338-3p, rno-miR-190a-5p, rno-miR-30a-5p
